GO term: positive regulation of interleukin-13 production
Species: Rattus norvegicus
Database: Gene Ontology annotations
Description: Any process that activates or increases the frequency, rate, or extent of interleukin-13 production.
Identifier: GO:0032736
Synonyms: positive regulation of IL-13 production; up regulation of interleukin-13 production; up-regulation of interleukin-13 production; upregulation of interleukin-13 production
Parent terms: is a positive regulation of cytokine production; is a regulation of interleukin-13 production
Regulates: positively regulates interleukin-13 production
Aspect: biological process
Evidence codes: IBA biological aspect of ancestor; IEA electronic annotation; ISO sequence orthology; ISS sequence or structural similarity

Genes annotated directly (5):
- Gata3 (GATA binding protein 3): acts upstream of or within, ISO | involved in, ISO
- Il17ra (interleukin 17 receptor A): acts upstream of or within, ISO
- Il17rb (interleukin 17 receptor B): acts upstream of or within, ISO
- Prkcz (protein kinase C, zeta): involved in, ISS; ISO
- Tslp (thymic stromal lymphopoietin): involved in, IBA; ISO

Genes annotated directly: involved in, ISO (6):
- Il1rap (interleukin 1 receptor accessory protein)
- Il33 (interleukin 33)
- Il4 (interleukin 4)
- Lgals5 (galectin 5)
- RT1-A2 (RT1 class Ia, locus A2)
- Sphk2 (sphingosine kinase 2)

Genes annotated directly: involved in, IEA; ISO (4):
Nlrp3, Rara, Tnfsf4, Irf4
